Organism: Xenopus tropicalis
Source: Gene Ontology annotations
Aspect: biological process
Evidence codes: IBA biological aspect of ancestor

Genes annotated directly: involved in, IBA (8):
znf385b, LOC100491227, snap25, snap29, stx2, snap23, prrt2, stx1b

GO term: synaptic vesicle fusion to presynaptic active zone membrane
Fusion of the membrane of a synaptic vesicle with the presynaptic active zone membrane, thereby releasing its cargo neurotransmitters into the synaptic cleft.
Identifier: GO:0031629
Synonyms: synaptic vesicle fusion to pre-synaptic membrane; synaptic vesicle fusion to presynaptic membrane
Parent terms: is a synaptic vesicle membrane organization; is a vesicle fusion to plasma membrane; part of synaptic vesicle exocytosis
